Organism: Homo sapiens
Source: Harmonizome dataset GO Biological Process Annotations 2015
Set type: biological process

Genes (965):
IFNA6, CCN2, ZFP36L2, PXN, FREM3, FREM2, SPON2, CRISP2, PCDHGB5, LRP6, CSRP1, ITGB3, COMP, IL23A, CD3D, ADAMTS13, S1PR1, RC3H2, DDR2, PCDH11Y, NTN1, NECTIN1, NKX2-3, AXL, NPHP1,
CD6, PTPRC, ADGRL1, CD1D, RAPGEF1, TNR, OLR1, AFDN, CNTN6, FAT2, REG3A, PLPP3, MCAM, ROCK1, TNFSF4, MYH9, ICOS, SELL, ICAM4, MYBPH, THBS2, DSG3, CRIP3, IL1RAPL1, MAGI1,
IFNA14, CTNNAL1, CDH8, CNTNAP2, KIF14, ADA, CD96, COL4A6, CLSTN1, CASS4, PCDHA12, OLFM4, NHEJ1, CLSTN2, TCF7, KIF13B, ICAM5, PCDHGA2, CGREF1, NINJ1, CCL21, ADGRV1, VWF, ACTG1, CTNNA1,
CDSN, PCDHGC3, CDH1, FKBP1B, FLOT2, ECM2, CCN4, DSG4, CCN5, CD99, IFNA17, COL8A2, CLDN22, RORA, EPHB4, RHOB, PCDHB1, CLDN12, KIT, CDK6, ANGPT1, SDK1, CD8B, FYN, ESAM,
PCDH19, FZD5, HAPLN4, EFNA1, ADAM9, SIRPG, PLXNC1, EMILIN2, MSN, FOXP3, CELSR2, GATA1, PKP2, PCDHB14, CLDN11, ASTL, AATF, PCDHB16, NCAM1, SRGAP2, BLOC1S4, LOXL2, ITGB7, PKP3, ADGRE2,
SEMA4D, MICA, RAPH1, ITGA6, AMBP, FGB, COL17A1, NINJ2, PCDH11X, CNTN3, PTPRK, PCDHAC1, ACHE, FLRT1, LYPD3, CD84, WAS, EPHA8, CD3G, ROBO2, MAG, COL15A1, ZAP70, COL8A1, BCAN,
PRKD2, SPOCK1, PCDHB6, EZR, CDH12, HSH2D, SIRPA, TSPAN32, CUZD1, DCHS1, ZBTB1, ITGA4, CLDN15, TEK, EFS, PTPRD, RND3, PCDH9, NRXN1, RELB, RIC8A, AMIGO3, RADIL, SRF, HCK,
RGMB, CD209, NRXN3, TPBG, HAPLN3, AMIGO2, FZD8, TP53, CBLN1, PCDHB2, PPFIA1, IFNA21, NLGN2, HBB, ASTN1, CD22, SGCE, CD24, IGSF9, EGR1, ATP4B, CD28, PCDHGA9, PCDHGB3, CDHR1,
TLN2, CDH23, PDGFRA, CDK5, COL6A6, PCDHGA5, CEACAM5, AJAP1, PCDH20, SELP, JCAD, AMTN, FLRT3, TGFB1, CD33, TNFSF14, SCARF1, DOCK8, TNIP1, CD40LG, TMEM8B, PCDH7, ITGB6, PKP1, ROM1,
FKBP1A, HOXD3, CTNND1, IRF4, IFNAR1, LAT, WNT3A, SSPOP, LMLN, HAPLN2, DAB1, EPB41L5, EFNB1, PRPH2, PCDHGA6, ACKR3, FARP2, SP3, SATB1, PTPRM, CBLB, AGGF1, SRCIN1, SORBS2, VCAN,
CTNNA2, CLDN1, CDHR5, CELSR1, CLDN9, SHC1, BYSL, MKLN1, NECTIN4, PCDHB7, ENTPD1, PODXL, BOC, PRKCA, SIGLEC6, MPZL3, TNN, CD8A, ITK, DAG1, OMG, TGFBI, ERBIN, STX11, GRHL2,
ITGB5, BTN3A1, NEDD9, IKZF1, AMBN, TLN1, MERTK, PSTPIP1, CLSTN3, PCDHB13, SOX9, DOCK2, RIPK2, GP1BB, GAS6, PCDH8, LCP1, IL4, PCDHA9, RAG2, NID1, ZAN, VMP1, ITGA9, PCDHB10,
NEO1, ITGA10, PCDHGB4, IZUMO1R, CD2, PCDHAC2, PRKDC, PREX1, COL5A1, TOR1A, SHH, FEZ1, LPXN, NUAK1, NTM, VCAM1, MFGE8, THBS1, IL1B, LEF1, NLGN4X, ITGBL1, BATF, COL4A3, DPP4,
ITGAD, SEMA5A, RAG1, NLGN4Y, CXCR3, DDOST, CD164, UMOD, STAT5A, PTGER4, F11R, CDC42, COL14A1, ITGB8, CD80, SELE, EPHB1, ELF4, EGFR, APP, BCL3, PCDHA8, RC3H1, JAM2, RUNX2,
ITGA8, SCARF2, CD7, FOXP1, OTOA, KIFC3, ITGA2B, RET, MOG, CD99L2, ICAM1, ADGRB1, PCDHGC5, CHST10, NID2, CLDN6, PECAM1, CDH16, CLDN16, EMILIN1, PCDHB3, EFNB2, PCDHA13, IHH, LAMA3,
FN1, GNE, CFDP1, PCDHGA3, PTPN6, CADM2, CIB1, EGFL6, JAM3, CNTN2, PCDHGA7, CLEC4M, CASP8, CASK, CD58, CD34, RPL22, SIGLEC8, CDH26, PCDHGB1, B2M, CLDN7, PCDHB5, CDH3, CLDN4,
CDON, NLGN3, AMELX, HAPLN1, CD3E, DLG1, TXK, PIK3CB, PIK3CD, TROAP, COL6A2, ITGAV, FIBP, STXBP1, CERCAM, AZI2, COL28A1, PCDH12, NCAN, LGALS4, FAT1, FERMT3, PSMB10, LPP, EMP2,
PCDHGA11, PPFIA2, HES5, MYBPC2, MALT1, CCND3, TNXB, GLDN, ITGAE, MYL9, LGALS3BP, DDR1, BMP10, PCDHGB7, PRLR, HABP2, ATP1B2, PCDH18, POSTN, MICB, CLDN5, FNDC3A, HEPACAM, CTPS1, PTPN22,
COL6A5, ITGAX, WNT4, IFNK, SCARB2, RPSA, COL7A1, SNED1, PKD1L1, CTNNB1, TSC1, GIMAP1, MYH10, PCDH1, EDIL3, CCL11, VTN, SIGLEC1, MPZL2, ITGA1, RSAD2, APC, PKN2, CDHR4, PARVB,
PDPN, PCDHB11, PCDHGA10, PCDHA5, ATP2A2, APBA1, AZGP1, MAFB, RPS6, CD226, EDA, MYO1G, GRID2, LEP, CLDN19, TNF, SMAD6, ISLR, CNTNAP3, IBSP, CNTNAP5, AKIP1, MMP24, SUSD5, SIGLEC10,
TNC, CRNN, LCK, SIGLEC7, IL32, DSCAM, ITGAL, HES1, ITGA7, PCDHB12, IFNA4, LIMS2, FBLIM1, RAC1, CDH2, SIGLEC14, CD93, APLP1, ADAM15, SCRIB, SMAD3, CDK5R1, ZBTB32, CD4, STXBP3,
MUC4, NRXN2, PCDHGA8, S100A9, IZUMO1, CDH5, PSEN1, PTK7, FAT4, COL19A1, NECTIN2, ITGB1, IFNA5, BCL11A, EPDR1, PIP5K1C, CNTN4, CDH10, VEZT, CDH20, CDH19, IFNA16, CDH13, SLC11A1, CLDN20,
ADAM2, STK10, FGA, ICAM2, ADAM17, ANXA1, SLURP1, NPNT, SOX4, COL6A1, CEACAM1, ATP1B1, LYVE1, COL5A3, TNFAIP6, IGSF11, AIMP1, CXADR, CADM3, PCDHGA1, DEFB118, CLDN14, MEGF10, RS1, CBLL1,
TRPM7, AGT, CRTAM, CDH22, COL6A3, SORBS3, SRPX, MFAP4, LAMC1, MUC16, CLDN23, PTPRF, COL16A1, MICALL2, GCNT1, LY6D, ITGA11, ERF, NCK2, SIGLEC5, SIGLEC12, IL2, EPHB3, L1CAM, CLDN8,
IGSF9B, ARF6, CD1C, MEGF11, BCAM, F2RL1, KITLG, LRFN3, MMRN1, EMB, BCAR1, PCDH17, ENG, FLNA, PRKX, DST, PCDHA1, TIMM10B, CELSR3, CCN3, METAP1, SIGLEC9, SPON1, PTPN2, PCDHB15,
RELN, SYMPK, PTPRS, CLDN18, IFNA8, PTPRT, CDH24, NLRC3, CLEC4F, PCDHB9, CD151, PLEKHA7, THBS3, CNTN5, PARVA, BLM, IFNA7, ACTB, PVR, CD44, SLA2, HSPD1, FAT3, LAMA1, BGLAP,
DLG5, DCHS2, CNTNAP1, PKP4, CX3CR1, ADAM12, CCN1, SPECC1, FBLN7, PCDHA4, IL12B, ITGA2, POPDC1, DSC1, DNAJA3, EPHA3, PEAK1, VAMP3, MYL12A, TENM3, ITGB1BP1, FBLN5, NRCAM, JMJD6, BAX,
CCL2, SLIT2, CLIC1, VAV1, CXCL12, FOXF1, JUP, VCL, LAMA2, ITGB2, OPCML, FERMT2, MTSS1, SPP1, THBS4, ADGRG1, CADM1, ADAM23, TYRO3, IGFBP7, CD72, PPP3CB, LIG4, THY1, ADGRE5,
SCARB1, LRRN2, LAMC2, PATZ1, NPHS1, TTYH1, ZYX, PSEN2, ARVCF, CD36, KIRREL1, CTNND2, IRF1, FER, NEGR1, LAMB1, FADD, ACTN2, PERP, CD300A, HSPB1, PCDHA7, ITGA5, ADGRE1, ITGB4,
PKNOX1, COL3A1, NPTN, WNT1, FERMT1, CD276, RAC2, GLI3, CD47, SCN1B, IL7R, RNASE10, CYFIP2, ARHGAP5, CD86, GP9, CDH18, S100A8, PDZD2, BLK, PRKCE, MYBPC3, PCDHGB2, NCAM2, PCDHB4,
LSAMP, NKAP, MPDZ, CNTNAP4, PPFIBP1, GPNMB, SPAM1, IL15, ANGPTL3, TREML2, IFNB1, DSG2, ROBO1, GOLPH3, LAMC3, GP5, DSC3, CCR3, FAP, SRPX2, CNTN1, BCL2L11, PNN, B4GALT1, CDH11,
CCR1, EPHA4, ICAM3, MSLN, EOMES, SEMA4A, DPT, SORBS1, RAP2B, ADAMTS12, PCDHGA4, SPACA4, P2RY12, ALCAM, NFASC, PGAP6, NCOR1, PPARD, FZD7, SVEP1, CLEC4A, SDK2, STAB1, PKHD1, CDH6,
PCDHA11, CLDN17, CDHR2, CD9, GATA3, TIAM1, CLEC7A, CLCA2, PCDH10, LAMA4, ILK, BCL2, CORO1A, PAX1, PCDHGB6, PODXL2, LAMB3, CLDN2, CXCR4, STAT5B, CDH15, HLA-E, FZD4, AOC3, CCN6,
TCF3, TNFSF18, BMP7, NCSTN, HPSE, PARVG, ADAM22, CLDN10, PTPRU, SRC, LAMA5, EPHA2, MADCAM1, CADM4, RORC, JAG2, PCDHGC4, TGFB1I1, RAB1A, COL18A1, PCDHA6, SSPN, NT5E, TINAG, CCL5,
GFUS, AMIGO1, CSTA, PCDH15, FPR2, NECTIN3, CTNNA3, ITGB3BP, SSX2IP, CSF3R, CHST4, SYK, ABL2, SLAMF7, BCL11B, FLRT2, ANOS1, CDH9, IL18R1, XRCC4, VWA2, ANXA9, IGLON5, CDH4, GNAS,
IGFALS, TNFSF8, LAMB4, MYBPC1, MAEA, IFNG, CX3CL1, SIGLEC11, RAB27A, ATP7A, STOML2, PGM5, CDHR3, CLDN3, DSCAML1, DSC2, GP1BA, JAML, ITGA3, KIRREL2, TRO, ITGAM, ROPN1B, PKD1, RIPK3,
LIMS1, EPHA1, FGFRL1, PCDHA3, COL13A1, NRP2, CAMSAP3, TECTA, ADAM8, LILRB1, NPHP4, TNFRSF12A, LY9, CHL1, NEDD4, CD63, FUT7, EGFL7, THEMIS2, INS, P2RX7, CDH7, PCDHA2, IFNA10, RHOH,
LAMB2, NCK1, IFNW1, HAS1, DSP, CYP1B1, IFNE, ABL1, PPP3CA, CDH17, DSG1, VNN1, CCR8, PCDHGA12, BRAF, ZFP36L1, WNT7B, PIK3CG, IGSF5, PCDHB8, ANTXR1, INPPL1, SELPLG, STAB2, NLGN1,
PCDHA10, HAS3, ATP2C1, TNFRSF4, BMX, CHD7, COL12A1, FGG, PLEK, DGCR2, FREM1, OMD, AJUBA, SLC7A11, TBX21

Gene set: cell adhesion
The attachment of a cell, either to another cell or to an underlying substrate such as the extracellular matrix, via cell adhesion molecules. (Gene Ontology, GO_0007155)
Link: http://amigo.geneontology.org/amigo/term/GO:0007155
